# Zika Virus Infection

Organism: Homo sapiens
Source: DisGeNET, all sources
Class: Disease or Syndrome

Score 0.1 to 0.3 (5):
- PTPN11 (protein tyrosine phosphatase non-receptor type 11)
- RAF1 (Raf-1 proto-oncogene, serine/threonine kinase)
- IVNS1ABP (influenza virus NS1A binding protein)
- ERVK-6 (endogenous retrovirus group K member 6, envelope)
- ERVK-32 (endogenous retrovirus group K member 32, envelope)

Score below 0.1, mostly text-mined (187):
IFNA1, IFNA13, IFNAR1, IFNAR2, STAT2, AXL, IL1B, TNF, RIGI, KRAS, PLAAT4, TP53, ROBO3, RSAD2, IFNL1, ALB, CD40LG, HPR, IFNB1, IL6, STAT1, NLRP3, IFNL2, PARP1, CD14,
FGF2, GAPDH, HMOX1, HSPA4, CXCL10, IRF3, ITPA, TLR3, TAM, CH25H, ISG15, G3BP1, ERVW-1, SMPD3, IFIH1, ZBP1, NTPCR, STING1, ERVK-20, PERCC1, ADAR, ADM, AP2A1, AGRP, ATF4,
ATM, BCL2, BMP6, CASP1, CASP3, CAT, CD48, CHML, COL11A2, CSF2, CUX1, DCX, DDX3X, DDX6, DHX9, SARDH, EIF4G1, EIF4G2, EIF5A, EPHB2, EZH2, F3, FCGR3A, FCGR3B, FMR1,
GABPA, GDNF, CXCL2, PDIA3, HLA-E, HNRNPA2B1, HNRNPD, IFI16, IFIT1, IFNGR1, IFNR, IL1A, IDO1, INSR, INSRR, IRF1, LAMP1, LAMC2, LCN2, LTBR, CAPRIN1, MDM2, CXCL9, MAP3K11, MTR,
MSI1, MSX1, NFE2L2, OAS3, PAX7, PCM1, PDB1, PIK3CA, PIK3CB, PIK3CD, PIK3CG, MAPK1, UPF1, RPE, SAT1, SRL, CCL2, CCL5, CCL8, CXCL11, SELP, SOAT1, SOD2, SOX2, STAT3,
STAT5A, STAT5B, TAC3, TFAP2A, TFRC, HSP90B1, TXN, TYRO3, MOGS, ALDH5A1, RIPK1, NR1I2, ARTN, PPIP5K1, SART3, GNE, TUBB3, IFITM3, RIPK3, RASSF1, CEP131, KPNA6, WWTR1, PHGDH, HAVCR1,
FOXD3, B3GAT1, AGO2, APOBEC3C, C19orf53, F11R, CHCHD2, ISYNA1, PHAX, XRN1, SMOX, DDIT4, PAF1, ATG16L1, VAC14, PARD3, MAVS, NUFIP2, MIB1, TRPV4, PARP12, ZC3H12A, EDC3, MAP1LC3B, TRIM56,
MFSD2A, SLFN11, NEURL3, TWIST2, TRIM69, WIPF2, TICAM1, MIR34A, MIR34C, CD24, LINC01672, ERVK-18

UMLS: C0276289
